# Meier-Gorlin syndrome 1

Organism: Rattus norvegicus
Source: Rat Genome Database disease ontology annotations
Evidence codes: ISO sequence orthology

A Meier-Gorlin syndrome that has material basis in homozygous or compound heterozygous mutation in the ORC1 gene on chromosome 1p32.

Genes annotated directly (4):
- Fgfr2 (fibroblast growth factor receptor 2): ISO from ClinVar PMID:11781872
- Orc1 (origin recognition complex, subunit 1): ISO from OMIM; ISO from ClinVar PMID:21358631
- Szt2 (SZT2 subunit of KICSTOR complex): ISO from ClinVar PMID:23932106
- Donson (DNA replication fork stabilization factor DONSON): ISO from ClinVar PMID:25741868

Identifier: DOID:0080512
Synonyms: MGORS1; ORC1-related condition
Parent terms: is a autosomal recessive disease; is a Meier-Gorlin syndrome
